Relations of Homo sapiens POTEB in curated interaction databases, through Pathway Commons

POTEB interacts with CEP83 (IntAct) [PMID 28514442]; POTEB3 (IntAct) [PMID 28514442]; REPIN1 (IntAct) [PMID 28514442]; TRIM23 (IntAct) [PMID 28514442].